fatty acid omega-oxidation
Rattus norvegicus, Gene Ontology annotations

A fatty acid oxidation process in which the methyl group at the end of the fatty acid molecule (the omega carbon) is first oxidized to a hydroxyl group, then to an oxo group, and finally to a carboxyl group. The long chain dicarboxylates derived from omega-oxidation then enter the beta-oxidation pathway for further degradation.

Identifier: GO:0010430
Parent terms: is a fatty acid oxidation
Aspect: biological process
Evidence codes: IEA electronic annotation; ISO sequence orthology; ISS sequence or structural similarity

Genes annotated directly (5):
- Cyp4f18 (cytochrome P450, family 4, subfamily f, polypeptide 18): involved in, ISO
- Adh7 (alcohol dehydrogenase 7 (class IV), mu or sigma polypeptide): involved in, ISO
- Cyp4v3 (cytochrome P450, family 4, subfamily v, polypeptide 3): involved in, ISS; IEA; ISO
- Adh4 (alcohol dehydrogenase 4 (class II), pi polypeptide): involved in, ISS; ISO
- Adh5 (alcohol dehydrogenase 5 (class III), chi polypeptide): involved in, ISS; ISO
